Organism: Macaca mulatta
Source: Gene Ontology annotations
Aspect: biological process
Evidence codes: IBA biological aspect of ancestor; IEA electronic annotation

Genes annotated directly (3):
- PLIN5 (perilipin 5): involved in, IBA; IEA
- PLIN3 (perilipin 3): involved in, IBA
- LOC712661 (perilipin-2): involved in, IBA

GO term: positive regulation of triglyceride storage
Any process that increases the rate, frequency or extent of sequestering of triglyceride. Triglyceride sequestration is the process of binding or confining any triester of glycerol such that it is separated from other components of a biological system.
Identifier: GO:0010890
Synonyms: positive regulation of sequestering of triacylglycerol; positive regulation of sequestering of triglyceride; positive regulation of triglyceride sequestration
Parent terms: is a positive regulation of lipid storage; is a regulation of triglyceride storage
Regulates: positively regulates triglyceride storage
